Gene list: chondrodysplasia
Species: Homo sapiens
Database: Enrichr library OMIM Expanded
Set type: genes associated with a disease
Resource: http://www.omim.org/downloads

Genes (86):
ADCY1, ADCY2, ADCY5, ADORA2A, ADRB2, AHR, AIP, AKAP13, APC, ARHGEF4, ARNT, ARSL, AXIN2, BUB1, CAV1, CAV3, CCND1, CDK1, CDX2, CEBPA, CGA, COL10A1, COL2A1, CREB1, CREBBP,
CRHR1, CSNK2A1, CSNK2A2, CTBP1, CTNNB1, CXCR2, DRD1, DRD2, EBP, EGFR, EP300, FOS, FUS, GDF5, GIPC1, GNAI2, GNAQ, GNAS, GNPAT, GTF2B, HDAC2, HMGA2, HNF1A, HNF1B, HNF4A,
HSP90AA1, IGF1R, IQGAP1, JAK1, JAK2, KPNA2, LHB, LHCGR, MEN1, NCOR2, NFKB1, NHERF1, NR2F1, OPRD1, PEX7, PIK3R1, PLAG1, POU2F1, PPARA, PPP2CA, PRKACA, PTGIR, PTH1R, PTK2, PTPN13,
PTPRK, PTPRU, RELA, RGS18, SMAD1, STAT3, TFAP2A, THRA, TSHB, TSHR, VIPR1
